Set: myocardial infarction
Species: Homo sapiens
Database: Harmonizome dataset DISEASES Text-mining Gene-Disease Association Evidence Scores
Description: Xref MGI. (Human Disease Ontology, DOID_5844)
Set type: disease
Association: gene-disease associations from automated text-mining of biomedical literature
Measurement: association by text-mining

Genes (953):
ACE, TNNT2, ITGA2B, PLAT, TNNI3, AMH, CRP, MB, PIK3C2A, PLG, NPPA, INS, APOB, SERPINC1, LDB3, NOS3, F3, ETV3, CKB, SERPINE1, VWF, IL6, SELP, KNG1, NPPB,
F2, AKT1, UBAP1, CKMT1A, MMP9, APOA1, CKMT2, CKM, F7, CKMT1B, GJA1, FABP3, GOT2, SOD2, LDHA, LPA, ALB, COG2, REN, SERPINF2, F5, GATA4, CXCL12, TNF, GOT1,
LDHAL6B, APOE, CASP3, PPBP, MMP2, CD34, LDHAL6A, PTGS2, ICAM1, PLN, AGT, CAT, MPO, ITGB3, HMGCR, CYP2C19, GPX5, BAX, GPX4, GPX1, MTHFR, AGTR1, PROM1, VEGFA, PF4,
TIMP1, MGAM, SMUG1, CD40LG, CCL2, F2R, LDHB, ADM, EDN1, CETP, PAPPA, LDHC, DNAH8, SIX4, NR3C2, FGF2, PON1, HBA2, HTRA2, LGALS2, HMOX1, HBA1, SELE, MMP1, TFPI,
IGF1, KIF6, F8, VCAM1, F12, TGFB1, ATP12A, ATP4A, IL10, IL1B, GP6, TSPO, PROS1, MYH6, GDF15, PLA2G7, CST3, SULT4A1, DNTT, HPR, HP, FN1, MMP3, TLR4, PSMA6,
PLAU, ALOX5AP, KDR, STAT3, OLR1, IRF6, POU2F3, APOC3, ITGA2, TMSB4X, ANXA5, ADRB1, LPL, DECR1, PYGB, MEF2A, LDLR, PYGL, HIF1A, PPARG, MEF2C, THBD, PRRC2A, PLA2G1B, CTF1,
ANGPT1, EDNRA, BTN2A1, PYGM, HLA-DOB, PGF, EFS, RYR2, LEP, CDH5, ADRB2, FGB, ADORA1, BBS2, PTGS1, THBS4, ATP2A2, GJA4, VASP, CP, IGLV2-14, PPIG, GAP43, CMA1, SCAI,
APOA2, GRK2, CXCL8, MME, KMT2A, ERAS, IGLV2-8, LTA, NPPC, AAAS, GOLPH3, NCR3, PER2, DPP4, PDE5A, CD79A, LATS2, TAS2R50, INTS11, SCARB1, THUMPD1, SPP1, ACE2, SLC8A1, ALDH2,
CPB2, SHC2, PER1, RETN, DSE, PSRC1, PNMA2, PPARA, F13A1, SAA1, GCG, CD1C, TIMP2, PHACTR1, GNB3, DLL1, F9, BRAP, PRIMA1, PCSK9, TIMP4, GPANK1, IL18, PTGIR, CREM,
TNFRSF11B, CA5B, HMGB1, AIRE, NGF, CD36, CCN2, CELSR2, SORT1, ITGAM, AVP, TPTE, PTGIS, CD68, JUN, MYL3, SMAD2, OR13G1, TBXA2R, FGA, EXTL1, HSPA4, GSK3B, GSR, MMP8,
MPIG6B, ADCY2, MMP14, TNC, HAND2, IL33, ZNF627, PROCR, PARP1, APOA5, CCR2, SAMD11, IGLV3-9, NPY, SEBOX, LDLRAP1, MLX, FTH1, LCAT, ARL6IP5, ESAM, TBXAS1, NONO, CA3, FBXL20,
DNASE1, FLT1, HSPD1, UTS2, FGF1, GLB1, NPR1, LARS1, GUCY2C, WDR12, TXN, GSTA4, APOH, FGG, CS, GP1BA, POMC, MGP, TRIP12, FTL, F10, MAPK14, CASQ1, C5AR1, GSTA1,
CYP2C9, JKAMP, GSTA3, GSTA2, MLC1, CYBA, GGT1, GAPDH, EPO, TFG, BCL2, GHRL, CARD17P, NFKBIL1, KIF2C, JAK2, CASQ2, TH, KCNJ13, ELP1, TPM1, MCAM, ABCA1, SCN5A, LRP8,
MYL2, CD4, PPIF, BMS1, TNFSF4, PPT1, PTH, MIF, ADAMTS13, CALM1, THAP5, TF, KRT3, GLA, THBS1, NSD2, ESR1, PTCRA, KLK1, ZBTB48, CCR5, IL1RN, HBD, SELPLG, HCN4,
PROKR1, TLR2, SELL, SMAD3, LCN2, PER3, ADD1, CAST, S100A1, ALPL, TAC1, NKX2-5, SERPINA5, AHSG, EPHA4, CD59, LST1, TBPL1, MBTPS1, ALPG, PLA2G10, ALPP, AGER, ENPP1, P2RY12,
FDPS, KCNJ2, HAND1, CTNS, MIA3, MAPK3, ALOX5, MET, CYP11B2, SIRT1, MYOCD, CD40, BCL2L1, DCPS, TXNL1, MMP7, CLEC2B, THY1, TIMP3, MMP13, TBX5, RALGDS, OR10T2, COL1A2, CADM1,
CXCR4, MDH2, TXNL4B, CD151, LGALS3, CDKN2B, NOTCH1, BRINP3, MAD2L2, IL2, CALM3, ACAP3, VEGFB, CALM2, HBB, ABO, AHR, MDH1, NDUFS4, CAV3, LRSAM1, SHBG, OR4F29, SERPINA4, CSF3,
STAT1, CLEC3A, ACTB, ATP1A1, MMP12, FBL, HRG, SERPINB6, SOD3, DNASE2B, NANP, MYBPHL, ADAMTS1, ACTG1, PRAMEF20, FBXO2, DGKZ, PLA2G2A, FBLIM1, AIFM1, NAMPT, ARRB1, PIK3CG, CALCA, BDKRB2,
BNIP3, NPR3, WASH7P, CCL13, BDKRB1, WASHC1, AK1, WASH6P, ELANE, KCNJ11, FBLL1, CXADR, NOS2, IDH2, DBT, KCNJ8, UBR5, SERPIND1, NOX4, S100B, CLEC10A, CBS, DAXX, FUT2, P2RY1,
HSPA1A, MYDGF, FOXG1, SRC, LMNA, MON2, CYP3A4, CASP9, CTH, ATP10D, CTSD, TNFRSF1A, KLK3, BGN, ABCB1, ANGPT2, GUSB, TERF2, NANOG, CLCN6, MYD88, FSTL1, SPARC, CYGB, PCLAF,
NT5E, IGLV5-48, CHD1L, GLP1R, FOXJ2, EPOR, IL31RA, HPSE2, CD44, CD63, ACSL1, FAT1, GNB1, MIB2, GJC1, FOS, HGF, MEGF6, CPN1, RNASEH2A, SAA2, CTSB, GCLM, STXBP5, SERPINA6,
TP53, LTA4H, IL1A, WAPL, XIAP, OR10A4, SRI, EIF2AK3, SPSB1, LPAL2, MAEA, MAK16, SENP2, RRP12, FAM174A, C12orf43, GSTM2, CCL5, EPHA6, FASLG, ILK, USO1, TFAM, RYR1, ZFHX3,
ADA, KLKB1, PPP1R12A, KCNA4, PTH1R, PTGES, S100A9, PON2, SLC6A15, LIMS2, CYP4F2, MIR210, EDA, C1QTNF9, LCK, MARCHF11, MRPL51, FRMPD1, CYP2J2, CX3CR1, CASP8, MIR21, LOX, CSRP3, MTOR,
TNFRSF4, PDE4D, SCARB2, PALLD, UAP1, TTR, CA2, ECE1, HEY1, RER1, ESR2, MAP3K5, ALDH4A1, WASF3, CRYAB, TNFRSF1B, CR1, LIPC, TRPV1, ACP3, KIF1B, ANG, ABRAXAS2, TNFRSF14, IARS1,
SCGB1D2, CCNA2, C4A, IGLL5, LXN, AKR7A3, RERE, HLA-DMA, PPARD, EGLN3, DBH, VKORC1, TRIM37, LIMS3, ATIC, CXCL16, ARRB2, AMY2A, MMD, GCLC, BCHE, OLFML3, FXYD1, DCN, CFAP74,
ADRA1D, CDH4, RAMP1, VAMP8, SLC36A3, TNFRSF25, IGLV9-49, DVL1, THBS2, RPS6KB1, HNRNPUL1, ADRA1A, THPO, RAMP2, SIX5, SMAD7, COX5A, SAMD4B, APLNR, PRSS21, ARHGEF16, MIA, ILF3, CD93, NFKBIA,
MTR, ATP1A1-AS1, NRG1, KCNAB2, ACADS, TBCE, SERPING1, JPH2, MYOM2, CLEC16A, MBL2, EXOSC4, PTEN, CSF2, ADAMTS7, EDN2, BMP2, CCDC27, FPGT, EED, SH2B3, MIR186, MTHFD1L, CHD3, ADRA2B,
SDC4, CELA2A, CAV1, ADRA1B, CCDC85B, CDIPT, PEAR1, INIP, AP1G2, CERS5, CKLF, PCOLCE, NDUFS7, CNR1, EPHA2, SLC9A1, ITGB1BP2, GLS, DTNA, PPIA, IGFBP1, HES2, UCN, SDC1, UCP3,
NDUFB5, NES, GDA, DDAH2, MYL12B, FOXP3, IL6R, BET1, NOX1, GHSR, EPHX2, KCNMB1, AKAP10, PLCL1, FABP2, SYT1, CYFIP2, AARD, ISL1, KIF9, ARG1, APOA4, PCNA, PARP15, CNOT1,
ADM5, SACS, NPTXR, ROS1, OR10K1, ATP5F1D, PTPN3, AKR1B1, AADACL3, RORB, FOXO1, CX3CL1, MIR133B, SCN4A, BCL2L11, MAPKAPK3, PKLR, SRF, CTSS, CAMK2N2, MTARC1, BAD, MIXL1, DNAJC16, CACNG1,
MESP1, ADCY6, CYP2C8, GLRX, CYREN, TAF1, MSTO1, PDE4A, DNTTIP2, SLC30A2, ENHO, STPG1, LAP3, CYP1A2, BSG, KCNA5, FDFT1, OGDH, CHGA, CLOCK, ANO7L1, CTSG, ROCK1P1, MYEF2, OR10K2,
SLC17A5, PLIN1, IRX4, RIPK1, ADO, BMP1, ACOT7, SOAT1, NGFR, RHOA, SPAG9, CACNA1C, IGFBP3, MYLK, CLEC3B, ISX, DNM1L, CXCL10, BECN1, CCL7, ABCC9, LIG3, HLA-DQB1, KCTD1, TRPC4,
CIITA, UCP2, RD3, NACAD, ADM2, BDNF, PDYN, LRRFIP1, EDN3, SRY, PFKM, MAPKAPK2, SCNN1D, NFAT5, ENPEP, WNT11, ROCK1, MON1A, TCF21, HCK, PIK3CB, TTN, ADIPOR1, CDH2, PRSS30P,
FANCB, CXCL9, GJA5, CD163, WRNIP1, BMPER, MMP23B, TLL1, TUBGCP4, TES, ALOX15, PDXK, NADK, RINL, FBXW10B, SORD, MMP28, USF1, POSTN, SEPTIN2, DDAH1, TNFRSF12A, PRDX3, TXLNA, HPGDS,
COL3A1, ABCG2, PHF12, TAGLN, PLEKHN1, PLA2G12A, AMD1, TBX15, ADRB3, SLC5A4, ABCC6, MEMO1, S100A8, MAPT, PDZK1, HSPBP1, PIDD1, TAS1R1, ATP5PF, NVL, NPAS2, PTP4A1, F11, G6PD, TAB1,
HFE, NEBL, DDA1, FLNA, CASP8AP2, GABARAPL1, DNAJC5, F13B, LEPR, CTSC, JAML, NLRP3, C18orf54, ZNF85, ZNF92, TPT1, ELSPBP1, ATP6V0A4, HLA-A, ATP6V0A1, PTPA, ADORA3, DCT, TCIRG1, UPF1,
ATP6V0A2, GRB7, PITX1, MYBPC2, IFITM3, C1QTNF5, AQP1, MYL12A, EEF2, CPB1, ATP2A1, LAX1, COX6A2, ERG, ARHGEF12, C16orf82, SLC4A4, BRD4, CSN3, ARL5A, OR13F1, PCDHA10, POU2F1, TCHP, ABCA7,
CAVIN4, TXNDC17, IL18BP, PTMS, MYBPC3, COX6A1, MARCHF1, ADAMTS4, GSTCD, NACA, GLG1, PSME4, SERPINA3, SORBS2, LAG3, IL2RA, ECI1, MIER1, RAMP3, ST7L, HCCAT5, NOX5, FBF1, EEF1A2, KLHL17,
ATP1B2, NPFF, PF4V1
